Organism: Homo sapiens
Source: ChEA3 tissue library, skin
Content: genes co-expressed with the factor in samples of this tissue

Co-expressed genes (300):
ENTREP2, ZIC2, MSX2P1, NUP210, ZIC5, SYT3, JPH3, CHST8, ABCC8, CRYGD, ENHO, RPRM, RAC3, HMX2, RIMS4, ANKRD34B, EPHA8, JPH4, RP11-554D14.2, CRHR1, LINGO1, PRSS50, EPHA7, EIF4E1B, C16orf96,
FAM163B, COL26A1, PVALB, PHF21B, PODXL2, SYNDIG1L, YBX2, MFSD6L, LRFN2, C19orf84, CBX2, ASB12, KCNJ4, PABPC1L2B, RBPMS2, UTS2R, SULT4A1, PRR36, PARP1, ALPL, PALM3, CHST13, GAL3ST3, PRKCG, CACNA2D2,
GRIK5, P2RX2, PDZD4, SYT6, UCMA, GPC4, KLHL23, CCDC92B, PHC1, SLC7A3, LAPTM4B, TMEFF1, NUDT10, OGDHL, PLPPR3, PODXL, HPCAL4, KIF1A, PROKR1, GSTM3P1, ZSCAN10, ART5, CLDN6, CNMD, RHOXF1P1,
SMPDL3B, IGLON5, PHC1P1, CHST4, CACNG5, GH2, CELSR3, ARID3B, ANKRD24, NIPSNAP1, CALCB, BHLHA9, FGFR4, VRTN, LY6L, ZIC3, KIF26A, TMEM82, GPC3, RP1-302G2.5, GABRB3, SMTNL2, CAMKV, SLC16A1, LPCAT1,
OTX2, CBS, CENPVL1, RP11-141O19.1, LRRK1, RCOR2, HIC2, NKAIN1, GPR27, PDE9A, LIN28B, UNC5D, PTPN5, GALNT17, UTF1, SCN4A, RP11-392E22.3, ADD2, CLPSL2, CCKBR, SMO, FEZF1, HCN4, GLDC, ZDHHC22,
TMEM178B, SHISA8, IGFBP2, CDC25A, NLGN4X, FBN3, LHFPL4, C13orf42, PNMT, CYP2S1, PHGDH, ADGRL1, SCAMP5, SLC2A3, ATP1A3, ZDHHC19, ISYNA1, KCNG3, FAM236A, NTMT2, KCNH2, PRSS46P, CILP2, B3GNT7, GBX1,
MSH2, ECEL1P1, KLHDC7A, ATP1A2, NMRK2, MCRIP2P1, LRFN1, RNF2P1, SHD, PELP1, C19orf81, MPP2, CSNK1E, PRSS44P, ADCYAP1R1, E2F6P4, MMP25, UGT3A2, LARGE2, PURG, HTR2C, TNNI3, TAFA4, ERBB2, VWDE,
RBM11, NCAPG2, EFNA2, CDX2, PRSS42P, SNCB, CRIP3, POU4F1, CENPVL3, LRRN1, MNX1, KIF5C, ADAMTS20, SLC8A2, USP44, DHFR, N4BP3, NUP205, CDT1, TSPAN33, PDYN, KCNK5, RP6-24A23.6, PSIP1, ADCY5,
TERF1, UNC13A, KIRREL2, ECEL1, BEND4, SPINK2, FRAS1, BARHL2, GALNT13, SLAIN1, EZHIP, ABCA3, GRID2, SEPHS1, HMX1, KLRG2, AKAP1, SINHCAF, VARS2, IGSF1, HACD3, CA11, RHOXF1P3, RPRD1A, CNTNAP2,
NXPH2, SPDYC, SLC29A1, CACNG7, GABRA5, PRDM13, HTR1A, TMEM59L, EPHA1, KCNQ2, FIMP1, CGN, CDC7, BRSK2, PROM1, HDAC2, FAM131B, ANOS1, MMD2, BRSK1, RP5-862P8.2, ACVR2B, GRID2IP, SYT4, BCOR,
TOMM20, GPC2, HES3, DIPK1B, LBX1, PPM1E, MTA1, GGA2, SALL2, PROKR2, ITLN2, HEY1, TMEM132B, SNAI3, FAM171A2, FREM2, SSTR5, IGF2BP1, AASS, RPS2, GTPBP1, CENPH, SNRPN, NASP, ADRA2B,
ALKAL1, HMGN1, IGF2BP3, HRH3, PNCK, TUNAR, LL0XNC01-16G2.1, RNF138, IFNL4P1, CHGA, MAGEL2, B4GAT1, NLGN3, CRYGEP, POLR3G, CRIPTO, DGKK, IGSF21, HAPLN2, RP11-372E1.7, GATA4, HOXB9, AMOT, FZD5, PRSS45P

Transcription factor: EMX1 (empty spiracles homeobox 1)
